Gene list: perilla alcohol
Species: Homo sapiens
Database: Harmonizome dataset CTD Gene-Chemical Interactions
Link: http://ctdbase.org/detail.go?type=chem&acc=C032208
Set type: chemical
Association: gene-chemical associations by manual literature curation
Measurement: association by literature curation

Genes (18):
BAX, BCL2, CAT, FBXO32, FNTA, FNTB, GSR, H6PD, IVL, MAPK1, MAPK3, ODC1, RAF1, RAP1A, RELA, RHOA, RHOB, TNF
